CSNK1G3 (casein kinase 1 gamma 3)
Homo sapiens, KEA3, PhosphoNetworks.rawKSI library

Content: substrates found on protein microarrays (PhosphoNetworks)

Substrates (102):
ABI2, AFF4, AGER, AGFG1, ARHGAP20, ARIH2, ASCC1, BATF, BCL3, BMX, BTBD1, BUB3, C1orf94, CBL, CDK13, CDK2AP1, CHGB, CSDE1, CSRP1, CSRP3, CTTN, DAZAP1, DDX4, EIF4ENIF1, EIF4H,
ERCC6L, ERI1, EZH1, FAAP24, FIP1L1, FOXI1, GAPDH, GATA3, GNA12, GPATCH3, GPBP1, HNRNPH3, HSPA1L, IRF5, IRF6, KAT5, KCNIP3, KCNIP4, KHDRBS1, KHDRBS2, KHDRBS3, KHNYN, LARP4, LAS1L, LRRFIP1,
MAGEA6, MBD5, MCM2, MCM7, MDM4, MRE11, MYF6, NAP1L3, NFATC4, NR1D1, NUP107, NUP133, OTUD7B, PBX2, PCK2, PDLIM5, PDS5A, PITX1, PKM, POLL, R3HDM2, RABL3, RBM17, RBM46, RBPMS,
RNF114, SHC3, SIRT5, SMAD4, SSBP4, SSX2, STAT6, TAF10, TDP2, TERF2IP, TIA1, TK1, TOX, TRIM36, TRIP10, TSC22D4, UBXN1, UHMK1, UNKL, USF1, WDR45B, XRCC1, ZDHHC5, ZFP36, ZHX3,
ZNF223, ZNF485
